# congenital myopathy 6

Organism: Danio rerio
Source: Alliance of Genome Resources disease annotations
Evidence codes: IEA electronic annotation

A congenital myopathy that is characterized by childhood onset of congenital joint contractures, external ophthalmoplegia, and proximal muscle weakness, and that has material basis in heterozygous, compound heterozygous, or homozygous mutation in the gene encoding myosin heavy chain IIa ( (MYHC2A or MYH2) on chromosome 17p13.

Associated genes (13):
- myh6 (myosin, heavy chain 6, cardiac muscle, alpha): implicated via orthology, IEA based on Mhc (Dme)
- myh7 (myosin heavy chain 7): implicated via orthology, IEA based on Mhc (Dme)
- myh7l (myosin heavy chain 7-like): implicated via orthology, IEA based on Mhc (Dme)
- myhb (myosin, heavy chain b): implicated via orthology, IEA based on MYH2 (Hsa), Mhc (Dme)
- myhc4 (myosin heavy chain 4): implicated via orthology, IEA based on Mhc (Dme)
- myhz1.1 (myosin, heavy polypeptide 1.1, skeletal muscle): implicated via orthology, IEA based on MYH2 (Hsa), Mhc (Dme)
- myhz1.1l (myosin, heavy polypeptide 1.1, like): implicated via orthology, IEA based on Mhc (Dme)
- myhz1.2 (myosin, heavy polypeptide 1.2, skeletal muscle): implicated via orthology, IEA based on Mhc (Dme)
- myhz1.3 (myosin, heavy polypeptide 1.3, skeletal muscle): implicated via orthology, IEA based on Mhc (Dme)
- myhz2 (myosin, heavy polypeptide 2, fast muscle specific): implicated via orthology, IEA based on Mhc (Dme)
- smyhc1 (slow myosin heavy chain 1): implicated via orthology, IEA based on Mhc (Dme)
- smyhc2 (slow myosin heavy chain 2): implicated via orthology, IEA based on Mhc (Dme)
- smyhc3 (slow myosin heavy chain 3): implicated via orthology, IEA based on Mhc (Dme)

Identifier: DOID:0080719
Synonyms: CMYO6; CMYP6; congenital myopathy 6 with ophthalmoplegia; hereditary inclusion body myopathy-joint contractures-ophthalmoplegia syndrome; IBM3; inclusion body myopathy 3
Parent terms: is a autosomal dominant disease; is a autosomal recessive disease; is a congenital myopathy; is a inclusion body myositis; is a ophthalmoplegia; is a Contracture
